Relations of Homo sapiens SRSF5 in MSigDB transcription factor motif sets, through Pathway Commons

SRSF5 has its expression controlled by E4F1; HIF1A; LEF1; MAZ; MYB; TP53; XBP1; YY1.